# phosphatidylinositol 3-kinase complex, class III, type I

Organism: Schizosaccharomyces pombe
Source: Gene Ontology annotations
Aspect: cellular component
Evidence codes: EXP inferred from experiment; IBA biological aspect of ancestor; IDA direct assay; NAS non-traceable author statement

A class III phosphatidylinositol 3-kinase complex that is involved in autophagy. In budding yeast, this complex consists of Vps30p, Vps34p, Apg14p and Vps15p.

Genes annotated directly (5):
- atg38 (protein Atg38): part of, IDA PMID:31941401; NAS PMID:31941401; EXP PMID:34499173
- atg14 (protein Atg14): part of, IDA PMID:31941401; NAS PMID:31941401; EXP PMID:34499173
- vps15 (serine/threonine protein kinase Vps15): part of, IDA PMID:31941401; NAS PMID:31941401; EXP PMID:34499173; IBA
- pik3 (phosphatidylinositol 3-kinase Pik3): part of, IDA PMID:31941401; NAS PMID:31941401; EXP PMID:34499173; IBA
- atg6 (beclin family protein): part of, IDA PMID:31941401; NAS PMID:31941401; EXP PMID:34499173; IBA

Identifier: GO:0034271
Synonyms: autophagy-specific phosphatidylinositol 3-kinase (PtdIns3K) complex
Parent terms: is a phosphatidylinositol 3-kinase complex, class III
